# C2CD5

Organism: Homo sapiens
Source: Harmonizome dataset Pathway Commons Protein-Protein Interactions
Set type: interacting protein
Association: protein-protein associations from low-throughput or high-throughput protein-protein interaction data
Measurement: association by data aggregation

C2 calcium-dependent domain containing 5.  (NCBI Entrez Gene Database, 9847)

Genes (234):
BRD3 TBK1 GLUD1 SRRM2 MAPK3 TESK2 CAD CABLES2 CLK1 CCT3 SSB DDR1 AHRR FER PRKAA1 MAP4K2 HCK EIF2AK4 ANP32A CSNK2A1 COQ8A ANAPC7 ANKRD28 NLK HRNR
ACTB CSNK1E RPS6KA1 TANK TMX1 CSNK1D DCLK3 AAK1 MAP3K2 ADK PRKAB2 EXOC4 PRKCD NQO2 PFDN5 CCT7 GAPVD1 CALM1 MNAT1 ANKRD52 CDK9 ACVR1B FIBP G3BP1 EPHB2
STIP1 TNK1 HSPA4 NEK11 MAP4K5 MAP3K4 NTRK1 ELP1 CSNK2A2 CCNH ABL2 CCND3 NEK9 MAP3K11 WEE1 PTK2B PDHA1 PPP6R1 GSK3A LSM14A GRAMD1A JAK1 LIMK1 ATP5F1A BRD4
PTPN18 MAPK14 TAOK1 MYO1C PKMYT1 ACOX3 AZI2 ANXA2 MELK LYN ATAD3B SEC16A ULK3 ACVR2B CAMKK2 MAP3K3 MTOR CCT5 GFPT1 PRKCB NCK2 CNOT1 SIK2 RPS6KA3 CCNA2
RIPK2 CCT4 EXOC3 TNK2 ANAPC5 EXOC2 CCNB1 EIF3J AURKA PFDN6 SACK1A UBC ESRRA MAPK6 TEC AP2B1 CDK2 MAP2K2 AP2M1 CDK12 EPHB4 CDK1 EXOC5 TNFRSF14 CDKN1A
PTK2 KIT PAK4 TMEM94 PPP6R2 YES1 PIP4K2C MAPK1 GAK BRAF EIF2AK1 PRKD2 EXOC7 HSP90AB1 CCT8 TCP1 JAK2 CDK5 CDK13 DCK ANKRD44 ATF2 DYRK1A ADCK1 PRKDC
SYK CNOT10 CAMK2G HNRNPU TGFBR1 SHC1 ACTN4 CAMK2B MARK1 PPP6C MLLT1 ACVR1 CCT6A DOK1 PDPK1 GSK3B CDK7 CDK3 MARK2 TNIK EPHB1 EXOC1 ELAVL1 ATP5F1B PRKCA
MARK4 TTF2 FRYL PKN1 ARAF AFF4 TUBA1B TAOK3 CCND2 INPPL1 AURKB SLK CDK18 DCTPP1 PRKAB1 MARK3 CAMK2D USP10 CSNK1G3 ADAM28 HIPK1 KNTC1 PFDN2 AP2A1 BTK
PRKCQ TYK2 CABLES1 SRC CCT2 BMP2K PLK4 CSNK1A1 TBKBP1 CDKN1B TRAP1 ATP5F1C ALDOA RALA HSP90AA1 DOK2 EXOC6 LIMK2 FYN BMPR1A SIK3 MAPK9 TTN PKN3 SPEG
CSNK2B ALPK3 CSK PDE4A STK16 RPS6KA2 EXOC8 CDK5R1 FGFR1

Link: http://www.ncbi.nlm.nih.gov/gene/9847
